Disease: spondyloepiphyseal dysplasia with congenital joint dislocations
Species: Drosophila melanogaster
Database: Alliance of Genome Resources disease annotations
Description: A spondyloepiphyseal dysplasia that is characterized by short stature of prenatal onset, joint dislocations (knees, hips, radial heads), club feet, and limitation of range of motion that can involve all large joints.
Identifier: DOID:0050813
Synonyms: CDMD; chondrodysplasia with multiple dislocations; CHST3-RELATED DISORDER; CHST3-related skeletal dysplasia; HSD; humero-spinal dysostosis
Parent terms: is a physical disorder; is a spondyloepiphyseal dysplasia
Evidence codes: IEA electronic annotation

Associated genes (2):
- CG31637 (uncharacterized protein): implicated via orthology, IEA based on CHST3 (Hsa)
- CG9550 (uncharacterized protein): implicated via orthology, IEA based on CHST3 (Hsa)
